rno04621 NOD like receptor signaling pathway
Rattus norvegicus, miEAA, miRWalk Pathways mature

microRNAs (2):
rno-miR-24-3p, rno-miR-290
